coenzyme A binding
Bos taurus, Gene Ontology annotations

Binding to coenzyme A, 3'-phosphoadenosine-(5')diphospho(4')pantatheine, an acyl carrier in many acylation and acyl-transfer reactions in which the intermediate is a thiol ester.

Identifier: GO:0120225
Synonyms: CoA binding
Parent terms: is a anion binding; is a nucleoside phosphate binding; is a heterocyclic compound binding; is a sulfur compound binding
Aspect: molecular function
Evidence codes: IEA electronic annotation; ISS sequence or structural similarity

Genes annotated directly (3):
- HMGCR (3-hydroxy-3-methylglutaryl-CoA reductase): enables, IEA
- TMEM120A (transmembrane protein 120A): enables, IEA; ISS
- NME1 (non-metastatic cells 1, protein (NM23A) expressed in): enables, ISS; IEA
